Organism: Homo sapiens
Source: Enrichr library Rare Diseases AutoRIF Gene Lists
Set type: genes associated with a disease
Resource: https://amp.pharm.mssm.edu/geneshot/

Genes (52):
- ABO (ABO, alpha 1-3-N-acetylgalactosaminyltransferase and alpha 1-3-galactosyltransferase)
- ACD (ACD shelterin complex subunit and telomerase recruitment factor)
- AGA (aspartylglucosaminidase)
- AGT (angiotensinogen)
- BMP2 (bone morphogenetic protein 2)
- BMP4 (bone morphogenetic protein 4)
- DOLK (dolichol kinase)
- DVL1 (dishevelled segment polarity protein 1)
- DVL3 (dishevelled segment polarity protein 3)
- EIF2AK3 (eukaryotic translation initiation factor 2 alpha kinase 3)
- EMX2 (empty spiracles homeobox 2)
- EYA1 (EYA transcriptional coactivator and phosphatase 1)
- FOXC2 (forkhead box C2)
- FOXF1 (forkhead box F1)
- FOXL1 (forkhead box L1)
- GPC3 (glypican 3)
- HOXC8 (homeobox C8)
- HOXD13 (homeobox D13)
- ITGA6 (integrin subunit alpha 6)
- ITGB4 (integrin subunit beta 4)
- KMT2A (lysine methyltransferase 2A)
- KY (kyphoscoliosis peptidase)
- LMNA (lamin A/C)
- LMX1B (LIM homeobox transcription factor 1 beta)
- LRP4 (LDL receptor related protein 4)
- LRP5 (LDL receptor related protein 5)
- LRP6 (LDL receptor related protein 6)
- MAFB (MAF bZIP transcription factor B)
- MAK (male germ cell associated kinase)
- MKS1 (MKS transition zone complex subunit 1)
- MSC (musculin)
- MTHFSD (methenyltetrahydrofolate synthetase domain containing)
- NOTO (notochord homeobox)
- NPS (neuropeptide S)
- PAPPA (pappalysin 1)
- PAX1 (paired box 1)
- PITX1 (paired like homeodomain 1)
- PKHD1 (PKHD1 ciliary IPT domain containing fibrocystin/polyductin)
- POLK (DNA polymerase kappa)
- REN (renin)
- RHD (Rh blood group D antigen)
- SALL1 (spalt like transcription factor 1)
- SHH (sonic hedgehog signaling molecule)
- TARS1 (threonyl-tRNA synthetase 1)
- TBX3 (T-box transcription factor 3)
- TBX5 (T-box transcription factor 5)
- TEF (TEF transcription factor, PAR bZIP family member)
- TP63 (tumor protein p63)
- TRPS1 (transcriptional repressor GATA binding 1)
- WDR35 (WD repeat domain 35)
- WNT5A (Wnt family member 5A)
- ZMPSTE24 (zinc metallopeptidase STE24)

Set: Renal dysplasia limb defects
